Gene list: negative regulation of Notch signaling pathway (GO:0045746)
Species: Danio rerio
Database: FishEnrichr library GO Biological Process GeneRIF
Set type: genes linked to the term through PubMed papers that mention both

Genes (15):
ebf2, edn1, her12, her15.2, her5, her7, her8a, hes3, id2a, irx1b, mib1, mib2, neurog1, notch1a, ptf1a
